Organism: Homo sapiens
Source: Harmonizome dataset Roadmap Epigenomics Histone Modification Site Profiles
Set type: histone modification site profile
Association: gene-histone modification site profile associations by modification of histone near gene in cell or tissue
Measurement: histone DNA-binding by ChIP-seq

Genes (2761):
AHI1, FLVCR2, HOXB7, KIF15, GOLGA5, RAD51AP1, ETFDH, HCG18, PON2, ADH1B, ERMP1, ANKRD31, RFC4, NOC3L, COA3, MRPS17, DNAJA3, AKAP10, SPG7, METTL14, TAF1C, EXO1, SHPK, MTFR1L, SAP30,
KCNE4, UBE2T, SLC25A5-AS1, ABCC10, H2AC15, PTPN12, RBMS1, PPP1R1A, TOP2A, ZNF256, PPARA, RAD1, NSMF, FAM234B, LRCH1, URM1, ZNF787, GNG10, HOXD9, NDUFAF2, DESI1, MAN2A2, NOL7, TAF2, ZRANB3,
ATOH8, ZNF410, NT5C, B3GLCT, ATP6AP1, EXOSC5, CKAP5, CENPBD1P, UBE2R2, FLT3LG, LOC400548, MAGEH1, APLF, RBM34, AQP11, PIM2, GART, HOMER3, CAPNS1, CCDC122, BDP1, TSSK6, LNPEP, TRIM61, AMZ2,
NBAS, STRADA, DUSP18, PI4KB, PCED1A, HSF2, SLC1A4, MDN1, MB21D2, RAMAC, SNORA44, GHR, PPP1R3F, ZNF76, TUT4, IPO9, IGF1, LOC728752, ARL10, CDKN2B-AS1, RPAP2, BCAS2, LCLAT1, CEP70, CPNE8,
DUSP6, BCAS3, MAP10, SAYSD1, KCNMB2, SLC25A53, LYN, ISG15, BTN2A3P, GLE1, FTO, ZFP30, GLIPR1, TMSB4X, BIVM, USE1, SREK1IP1, TEC, ZNF30, TESK1, CTXN3, GTPBP10, ZNF623, SYDE1, PHC1,
FDXACB1, LIN7C, MCPH1, DNAJC14, PGPEP1, RECQL, SLC27A4, TAF9B, NCDN, XXYLT1, XAB2, FOXF2, NME1-NME2, AKT1S1, L3MBTL2, CCNG2, SMPD2, NOP2, PACS1, CCDC157, THNSL2, GPR137B, ERVK13-1, KCTD8, ALAS1,
PSMD9, GGCX, RPL10, PSMG3, COX7A2, SNX6, PLEKHM1P1, GPAM, SENP1, MRPL32, C19orf47, GPR21, SHPRH, C1orf56, CRIM1, TMPO, IKZF4, RAB20, TMEM41B, EEF2, ARHGAP20, YIPF2, ZNF41, RBM18, ZNF146,
KIF3C, NMT2, DCC, NXT1, DXO, SLC25A35, GET1, SLC66A3, ERGIC3, VPS41, ZNF747, GMDS, TMEM25, C5orf15, SLC31A1, CLCN5, SLC25A46, ISLR, LRSAM1, MYEF2, ZNHIT3, MKKS, SYVN1, UTP15, AREL1,
SKA3, MRPS12, RPLP2, ZNF717, GCFC2, RSPH1, DNAJC10, TAF13, LARS2, RABL6, ARFRP1, ARRDC2, ARID4B, TMX2, MCMBP, MIR611, RARRES1, NKIRAS1, TM2D1, ATP8B2, CHST14, ANTXR1, CRISPLD1, PFKP, RAB2B,
ANXA7, ZNF677, YME1L1, UBE2Q2P1, PMM2, PIGB, NAA60, MXRA8, HIKESHI, HAUS5, NIM1K, TRUB1, BRME1, C2orf15, PCMTD1, FBXO17, EXOC6B, MYLK4, POLR1D, CCDC7, SF3A2, CWF19L2, ZFP90, LOC150776, SMYD4,
ST20, PAAF1, SMIM20, TSR3, ZSCAN21, SNX9, TMEM216, SAXO6, DUS4L, KDM2A, PSMD14, OIP5, TSFM, NOL9, EIF2B5, OSBPL1A, PAN2, ESYT2, DCTN6, DUS3L, DEXI, MAP2K2, DNAI7, THBS3, DRAM1,
RRAS, PEPD, INTS5, VPS4B, LRRC28, SLC8A1, HDAC10, FMNL3, PHTF2, ETV5, MBTD1, RBP1, SNORD60, FERRY3, ZSWIM6, NIPA2, ZDHHC15, CRACR2A, SEC24A, ZNF414, DPY19L2, CTXN1, PROS1, DNAAF8, RETREG1,
RNASET2, CTH, MRPS21, SUOX, LIMA1, CLYBL, NTAN1, UPF3B, NUP35, CCDC159, NEU3, FCF1, JPX, MIR4754, C1orf174, DHX30, ZBED8, SPECC1L, TMA16, DNAJC24, APBB2, GANAB, PCBP1-AS1, VPS45, ACBD3,
FAM89B, H2AC4, RAP2C, TPRG1L, HDAC3, APEX2, RFC1, SLC33A2, EPS15L1, AVEN, TAF6L, BRF1, ST6GALNAC4, AP4E1, SP140L, INO80, MAEA, VSIG10, ZNF813, NEMF, ZNF620, TYW2, CHMP5, DCLRE1B, MRPS15,
ARHGAP4, AIFM1, IMPA2, ZNF615, ZNF83, RBM25, CH25H, SLC12A2, UXS1, MIR641, SPNS1, SLC35F2, CBLL1, ZNF454, EXOSC7, ODAD4, ELP4, ZFAT, PGAM1, THAP8, MIR19B1, FAXDC2, ARPC3, CHD8, BACE1,
NDUFAF8, GON7, CDK18, ZNF524, KBTBD8, MIR1245A, H2BC10, PLPP7, NUFIP1, ZCCHC4, SLC66A1, PCDH12, SAV1, ZNF876P, FAM227B, SLC25A16, RPS5, PSMB2, DMPK, AUP1, TMEM144, CNPY2, WIPF2, IRGQ, ZNF226,
OMD, THNSL1, FAAP100, ZNF571, PEMT, UHRF2, SREBF2, MON1B, CHCHD4, TXNRD1, FOXM1, G0S2, EIF3I, CHN1, TRPC4AP, PAIP2B, USP35, IL13RA1, CEP126, TMEM33, ATAD1, PDP2, BMS1P4, DNASE2, VPS18,
CCT6A, THAP7-AS1, PRORSD1P, DNAJC28, OTUD4, ZSWIM7, CDK8, PLAT, SLC4A1AP, BLZF1, ASAP1, SNX32, CSNK1G1, TMEM101, POLR1F, HMGCL, LRRC8C-DT, ACOT8, RCOR3, ANAPC7, RELL2, C4orf36, EXT2, LOC389705, TBX3,
SHISA5, PTMA, PDHA1, TMEM43, PPP2R3C, TRAF6, INSR, TMEM116, POP4, IFI27L2, JRKL, PAM, MAPRE2, SEPHS2, LRRC27, PBK, ATXN7L2, ZNF221, IRF2, MRPL20, KIAA1328, KATNB1, ATG4C, LRRC61, RNF139,
TFDP2, GTSE1-DT, JMJD7-PLA2G4B, NDUFV1, TMEM186, VPS16, MED18, PDCD10, LRRC8C, PHKG1, DCBLD1, SKP1, MIR4646, ZDHHC12, SEC11C, PANK3, TTC23L, IFI6, TBCC, ARFGEF2, ZNF440, FLCN, GMCL1, GFPT1, PRPS1,
POPDC2, AOX1, ZDHHC6, COMMD1, SLC25A33, BICRAL, EEF1D, ACTL6A, DTWD1, MFAP3L, PARP9, CENPS-CORT, JCAD, ENO4, IRF3, PTOV1, GMEB2, ASAH1, AVL9, ST7-AS1, SGSH, NEURL4, TMEM184C, LRRTM2, SNX3,
COPS7A, PRMT3, ZHX2, APEH, COMMD4, FAM43A, WWC3, TMEM65, P3H4, TBC1D17, LGALS1, MIR19A, COPS9, ICA1L, THG1L, TMEM120B, GAK, FARS2, BRPF3, SHLD1, UBA52, EIF3J, SYNGR1, FAM81A, ATF1,
FYN, ZNF788P, UBXN7, TRMT5, PRKACB, LRRC40, B3GALNT2, PPIL2, BTBD8, TMTC4, ORC2, TSEN2, FIGNL1, DPH5, BCAT2, ATG14, MCEE, TMEM203, SLC2A12, KLHL2, MICU1, IDH3A, PACSIN2, TMEM141, CCNYL1,
TMTC2, E2F6, PYGL, HEMK1, LRRC34, FANCF, CCDC34, ZNF765, SNORD58C, SYPL2, NPR3, ZNF138, ZNF20, H1-10, SUV39H2, TNFRSF10B, RRP9, ZNF354C, SGO2, STBD1, GATB, FTH1, LRRC1, SYNC, MDH2,
NCAPH2, ALDH3A2, CCT7, SEC61B, RNF126P1, CENPA, AFG2B, OPHN1, HDAC1, APRT, HMCN1, APCDD1, RBPMS2, CYRIB, ZNF738, TUBGCP4, ARHGAP6, KRAS, HMGN3, PXMP4, PACSIN3, S100A16, LINC00467, GAB3, MRPS35,
ANKFY1, SKA1, FAM222B, TDRD7, LACTB, CXXC1, SLAIN1, ZNF77, ZNF793, PRKDC, GABARAP, LOC100507501, FLJ33534, GARRE1, FOXJ2, LOC100499489, MISO1, TTK, RAVER1, PGM3, DUS2, HASPIN, ZNF660, ETFRF1, ZFAND2A,
DOCK9, C21orf91, NDUFA5, ITPR1, NSMCE4A, SEC16A, MTHFD2, PPM1J, RAB3IP, ZFYVE16, MZT2A, KLHL25, BPHL, ERC1, CEPT1, RFWD3, DDX19B, AFG3L1P, TOPORS, TRAIP, DNM3, AAGAB, DDX60L, DCTPP1, EVA1C,
PMS2P4, RHEBL1, PPP4R3A, KCNAB2, ZNF234, TMEM11, ECT2L, ZNF135, TMPPE, ZZZ3, PEX13, KCTD21, AARSD1, SNORA6, CLN3, PMAIP1, ALKBH6, SPATA4, ARAP1, FLYWCH2, KPNA2, SRBD1, AAMDC, SUPT4H1, CFAP119,
TRMO, CACUL1, SELENOF, RFX1, PEX11A, DPF3, TRIM62, CTDP1, RNGTT, SLC67A2, LYRM7, COX11, MIS18A, DNAI4, SARS2, OGDH, BLMH, TXLNA, KL, DUS1L, TMEM138, KHDC1, ARHGAP19-SLIT1, PPIL6, PRPF6,
PLRG1, METTL26, BCKDHB, VPS26C, UCP2, MIR3615, FTCDNL1, CGN, KIF27, POMP, AIRIM, PTBP2, RWDD2A, HTRA2, AGTPBP1, HSP90AB1, KIAA1143, HSPA4, GPATCH11, TMEM177, PTER, ARMH1, REV3L, TIMM13, PPM1F,
PPM1K, CCDC83, FGF9, ANKRD27, AGPAT5, HARS2, NDUFB11, SLC46A1, LRRC20, ANTXR2, SCN9A, AKAP7, DHX38, KIAA0513, SEC24C, RESF1, SLC25A27, CNPY4, SLC16A2, AAR2, ZNF18, RRM1, ZNF79, GALK2, DPP9,
SNORD4A, WDR4, ZNF808, PGBD1, REEP4, SWAP70, RCBTB1, PAPSS1, SRD5A1, NLRP1, MYCBP2, CCDC82, NME7, SNORD76, ALG3, TEAD2, COA4, ZNF438, TRAPPC13, AKAP8, PPP1R7, MIR3153, RMP64, ANXA4, GINM1,
OLA1, WDR6, GOLPH3L, LETMD1, AFTPH, FGGY, TRRAP, MET, ZNF528, EMC7, SMARCA4, FANCI, CDK5RAP1, ISY1-RAB43, MIR1292, ZNF845, NDUFA12, LOC339874, QSER1, CTNNBIP1, ALDH5A1, DMAC2L, ABCA5, RRN3, ATP6V0A1,
ACTR10, PKIA, NOP10, MX1, MTFR2, POLB, PTN, GPR3, NIPAL3, ZNF37A, FAIM, ARL14EP, KIF20B, NUP58, CCDC126, PSEN1, PMS1, LOC391322, MPV17L2, CCDC181, ATOSA, MRPL16, TCF7L1, RBKS, MAN2C1,
SOS2, TTC14, FES, ZNF317, CLSPN, ZNF26, ZNF433, DCAF5, ECI2, BUB1, AKAP8L, TFAP4, KPTN, NAAA, TNK1, RAB5C, EIF6, HARS1, MTFR1, CHLSN, BTN3A2, SSH3, CLNS1A, CCDC86, TMEM59,
SCML1, CDKN3, STX2, ZDHHC24, JHY, TBC1D12, MAIP1, FOSB, CDC42BPB, ZDHHC3, BTRC, ZYG11B, ACTR2, TYW5, EIF4A3, MED12, ZNF426, DRAM2, ADGRF3, CLN6, HAX1, IPPK, TMEM255B, SOCS5, MALT1,
FBH1, HYKK, PRORP, SLC19A2, MRPL3, IGF2R, MMP2, POMK, NDUFS7, KCTD15, POMZP3, SMIM29, SMG7-AS1, TXNDC16, CYP39A1, CCNQ, BBS1, TMEM60, PLCD4, C19orf73, ZNF786, FAM86C1P, ATP8B3, NUDT17, UBN1,
SLC36A4, ZNF23, LINC01465, YIPF4, GTF2H1, RHNO1, PHB2, ZSCAN25, GBE1, RUSC2, DELE1, NAPG, LOC283922, KMT5C, MIB1, XK, POLR3G, LCMT2, CWF19L1, TBC1D2, PHOSPHO2, ECI1, SLC25A18, FAAP24, SFRP2,
SLC37A2, CRYZ, DCAF4, TRAK2, CTNS, MYCBPAP, RBM10, SNX29, MIR1284, ADAMTS15, NUDT16, ZNF133, SVBP, ART3, DHX29, SLC2A4RG, MIR3665, ZFP1, NCLN, EBP, RPS6KA3, SAMD9L, RSF1, WDR18, ZNF527,
YPEL2, ASB1, ERP44, NUCB2, TCAIM, LZIC, PGAP4, ADPGK, USP8, TCTA, ZNF300P1, EIF2AK1, HSPA13, RNLS, MLST8, FHIT, CA13, RAB40C, SRSF11, UBP1, QRSL1, SLC25A15, C1orf50, TOPBP1, HMCES,
UBR3, HBEGF, THSD1P1, SNF8, PRC1, NEK9, SNX13, LOC148696, CRYAB, CGGBP1, GAS1, DCAKD, VIRMA, DYNLT3, CHURC1-FNTB, LOC81691, PHF19, SLC35G2, DIRC3, RBFOX2, PDXDC2P-NPIPB14P, CASQ2, STX16-NPEPL1, CERS2, ZNF321P,
IBA57, GPN1, SLC43A2, C1RL, SLC35A3, CCDC121, SSB, ALG1, NPHP4, SPCS2, POLD3, ERO1A, ADK, ZNF445, CCDC85B, RBMX2, MOCS3, LAMTOR4, CAPN15, B3GNT9, PPM1D, SNORA78, TRIM9, EP400P1, UBR7,
ERN1, SH2B1, NUP85, ADGRL1, C2orf42, TMEM53, KCNN3, SORD, ERI1, MAK16, RABGGTA, COX16, TRAP1, MOCS1, LOC100270746, PERP, SLC39A8, ZNF529, CEP43, FANCM, CTTNBP2NL, FBXL18, APPL1, MIR22, CEP97,
CASP6, ZNF655, ZNF225, CNOT1, SETD5, ERH, ZNF670, PSMA4, BRAF, CYP7B1, ERO1B, UBE2S, ZCCHC2, ASPHD2, GNPTAB, RBM41, TOMM40L, NEGR1, DNAAF9, ZNF584, DAP, ATG10, RAB3D, SGIP1, HELLS,
DENND2C, KBTBD3, ACBD5, MIR4781, TBL3, NDUFA13, SLC39A9, SLC18B1, AGFG2, CDKL2, PARPBP, TMEM45A, GTF2H3, FGF5, ZNF112, UTP6, WDR45B, MED6, ULK4, FGF2, LOC100288974, CHURC1, TMCO4, CDKL4, FBXL6,
ORC1, ATP11A, CENPU, MSH3, MYO5A, RBM19, ROCK1P1, HABP4, URB2, SLC35D2, CDC23, TASOR2, PSMA2, MTHFS, PCDH1, RASSF2, ZNF837, MAP3K6, H3C3, IKBKB, ZNF254, CTNNBL1, TUFM, AK4, VDR,
ZNF418, THAP7, WARS2, COQ6, CTU2, ZFAND4, TMEM175, GGT1, ZNF783, DEDD2, DNAL1, HMBOX1, LOXL1, SFT2D3, P2RX7, RFC3, MED19, ANKRD11, SCRG1, PINK1, SHARPIN, YAF2, PTPDC1, MTX2, STRA13,
OPA3, TPPP3, VIPR2, ALKBH4, DSN1, TARS3, SLC9A6, ZNF596, TRIM21, METTL2B, BCAM, SIKE1, TBC1D8B, GFUS, TMEM170B, RAD51, DHRS7, ARL6, KXD1, COX17, LRIG2, FMO4, KIF3B, ZFP69, ZNF597,
ZBED5, HNRNPA1L2, SNORD87, GALM, NEMP2, HDHD3, PIGS, ARID3A, ERCC1, POLI, HSD11B1L, CAT, RPL39L, EMG1, RIOK1, WWOX, MKX, APBA3, PARP4, TGDS, BMERB1, TAF5L, LLPH, ANKS1A, METTL2A,
CCDC137, LOC100130987, NCAPD3, PAIP1, MEMO1, SNAI2, UBE2G2, AKR7A2, MPI, VASH1, EFCAB6, UNQ6494, TIMM50, GNPAT, ZNF17, ST3GAL3, UQCC1, SNORA9, SNRPG, ATP5MC1, TIGD7, BST2, ST7-OT4, TMED3, SETDB2,
PRDX5, GRWD1, GTPBP8, USP15, UIMC1, NRADDP, PLBD1, LACC1, CCDC186, SNORA71E, UBA6, SNORA4, NSDHL, POR, DYNC1I2, PHF14, ISY1, SUGT1P1, ATRX, BBS4, CCNB1, NFRKB, APOBEC3B, SCYL2, SULT1C4,
CTSH, SNORD139, DENND1A, KDM4C, RRAGA, PPDPF, SNORD29, TOP6BL, PSMA5, STX16, ZFP82, ZNF350, FAM161B, SEC61G, PCCB, YJU2, RSU1, ZNF396, ZNF444, LOX, HIBCH, GPRC5A, S100A4, BTBD10, AIG1,
ZNF611, TMEM234, HDAC6, AK7, MIR125B1, SLC44A2, PUS7L, TULP3, ZNF222, CNTD1, PEX7, LARS1, KTI12, TFRC, SMIM8, MBTPS2, UBE2N, SFSWAP, GBP2, MCM8, RANBP1, FAM135A, DCAF10, CYP4F12, GLRX,
BLM, CFAP210, CCDC43, C20orf96, USB1, SEPSECS, HSD17B11, RNF20, ACVR2B, LRRK1, SSBP1, MPHOSPH8, PTGS2, BTAF1, SDE2, OSTC, ZMYND19, RPS6KA5, CISD3, R3HDM4, SPG21, AP1M1, NFATC2IP, PGD, NPM3,
PFKM, GTF2F2, SARM1, HSPA12A, PSMC3IP, SF3B4, ARHGEF18, CHPF2, ABHD11, TIMM29, USP30, TMEM18, SLC38A10, PHACTR4, NDOR1, SIRT3, TMEM161A, RGS9BP, LINC00574, MCM4, COPZ1, TBC1D9B, DLC1, CD99P1, DNAH6,
SREK1, MBOAT2, KLF13, ZNF14, RNF135, IFT54, GPR137C, PRKRIP1, SRCAP, MCMDC2, ANKLE2, AEBP2, MPPE1, TEX14, RBM4B, DDX49, ZNF93, PAK1, G6PD, PTRH1, RBM23, UBTD2, ZNF701, WFDC3, NDUFAB1,
USP34, KLHL8, ZNF300, ZNF671, ZNF506, SHMT2, CSNK1G2, EDEM3, EPHA5, GBP3, ZNF613, TMEM267, VMA21, FAM156A, KLHL42, MAGED1, ZNF681, EPB41L4A-AS1, DNAJC4, ZNF100, DLG2, COPB2, CA11, ZNF546, VCPKMT,
TYW3, CCN1, HEXA, BAD, FERMT3, RUFY1, ARHGAP5, RPP40, HPS5, TMEM42, RNFT2, TIGD6, CIMIP6, RASA1, GSDME, SV2A, PWWP2A, ANKMY2, ZNF577, ZNF490, BLVRB, NDUFB9, THAP5, KIAA0825, SPTSSA,
RMND5B, OSTM1, PTDSS2, UQCRB, ZNF593, BMP3, DBT, POLR3D, ZNF471, GSDMD, FOXN2, IDS, SLC12A9, SNORA38, AS3MT, CDK19, ANKRA2, RABEPK, ZNF382, MAB21L2, THOC1, HIP1R, BZW2, MYO1E, EED,
ZC3H7B, WDR24, SRSF12, RPS23, NPTXR, C4orf46, TMEM97, SDHAF4, ALKBH1, PCGF5, PPARGC1A, ZFHX4, GAB2, SCO2, SLC9A3-OT1, PWP1, LRR1, GLTP, TSPAN15, SLC75A1, MAN2B2, ANKS3, MYO19, RAPGEF3, BICC1,
VSTM5, LOC100129361, BRWD3, ZSCAN16, RAB29, SLC26A2, MRPL19, POP1, TAF7, JMJD7, FASN, GREM1, ACAD10, LOC100132891, FAM124A, COIL, RTN4IP1, GDF5, RIDA, HYAL3, LINC02897, SNAPIN, IMPA1, PET100, HTT,
FMR1, ACADS, DTNBP1, LOC93622, GIPC1, RPF2, RBM42, ZNF670-ZNF695, RHPN1-AS1, WDR45, SDF2L1, SLC38A9, ZCCHC17, TBCE, UBALD1, KICS2, ANAPC1, NAGLU, TMX2-CTNND1, PGAP1, MRPL36, PHETA1, WDR75, RABGEF1, BTBD9,
ATP9B, C18ORF21, ZFP37, ZNF8, PAFAH2, NUP133, FHIP1B, BLOC1S6, ZNF204P, NQO1, CCNT2, CDO1, MRPS2, DDX52, MAP3K4, RNF34, NUBP2, TUBB6, PNPT1, ZNF487, ERMAP, TMEM41A, PACS2, PTPN18, CFAP300,
VCL, CMTM4, SNORD75, HSPBP1, TMEM143, MRPL38, MYO6, NLN, CTNNA3, ZNF132, ZNF585A, HERC6, EXOC5, STK32A, RNF146, MIER1, ZNF28, HTATSF1, SEMA6A, NDUFAF1, PDSS1, COG6, EMC2, LOC100128531, CMPK2,
SEPTIN7, FDXR, DCHS2, LPCAT4, CYTH2, SLC38A7, MBLAC2, JADE2, MICU2, SPRYD7, SPIRE1, RAD18, MLLT6, RUSF1, HSD17B6, PGAP2, BCS1L, C22orf23, OBI1, PYROXD1, ZMYM4, RPL23AP53, BCR, ZNF35, NFKB1,
TTLL3, SPRYD3, CDC16, LRP1B, PDCL3, EIF2AK2, NACC1, CYB5R1, SELENOI, COG8, MTA3, EPHB6, MCM3, STOX2, UBAP1, NUP205, NME3, BNIP2, OFD1, POLR3K, ENAH, RPL15, LOC644554, MTCH2, PIR,
SPPL2A, ACRBP, SF3B5, COPE, TRIM23, TMEM204, FKBP15, TTPAL, SNORD93, GAA, BBLN, DDX11, LOC100507053, MRTO4, IFTAP, LYRM4, COPA, SRFBP1, FAM13A, ZNF334, FBXO11, SLF1, ATG9A, STXBP4, SCAF4,
LDLRAP1, RANBP9, SNORD28, MKS1, MSRA, PCLAF, RNF185, RPL12, GPX1, EMC3, BCHE, NTM, BAX, CCDC171, BOC, ZNRF2, SFXN4, SLC25A1, HCG4, LYSMD4, MRPS9, DYNLRB2, ZNF510, STX8, AGBL4,
ZNF398, MLF1, AP5M1, HFE, SEPTIN7P9, NUSAP1, TMEM192, N4BP2, DCHS1, HIGD2B, GTF2F1, SRGAP1, ZGPAT, MPC1, AASS, LDAH, ST3GAL1, CDKL5, ZNF346, HTATIP2, ZNF561, PLIN2, XRCC6, FAM151B, PRKCSH,
CEBPB, EPHA7, MRPS31, INPP1, CYTH1, ATP5ME, SNORD61, BCO1, DHRS7B, FAF2, HACE1, SLC35A2, SMG9, MDM2, PLCL1, MIR1245B, TEKT3, HAS2, TMCO1, ACTR6, RAD23B, RTF1, ERAL1, USP6NL, PRKAA1,
MRPL47, FBXL8, EEF1AKMT1, CEP192, HEATR5A, PFN4, RSAD2, UBE2D4, SYNRG, MIR4505, FBXL13, RBM47, QTMAN, GBP1P1, ZNF174, UGP2, ZNF502, SUCLG1, AHCTF1, PGAM5, ZNF250, LAMB2, ARK2N, DNAL4, MAML1,
AACS, INTS15, MAP3K11, TMEM86A, VTI1A, PCSK7, PCTP, RUNDC1, LINC00339, DNAAF11, EXOSC10, KIAA0319L, ODR4, H2BC8, BOLA3, ZNF737, PACRG, IBTK, PYROXD2, CPAP, IGFBP6, ADCY6, CCDC61, DDX6, CSGALNACT2,
LPAR1, SLC25A17, DISC1, INVS, CCDC134, AZIN1, SF3B6, MTG2, N4BP2L1, GIMAP2, ABI2, INTS3, PTBP3, CDC37L1, SLFN12, TELO2, AIMP2, CMPK1, RALBP1, SNU13, UBE4B, SYNJ2BP, KCTD18, CEP89, CCPG1,
NOM1, HNRNPUL2, H2BC21, COQ3, TET2, HEATR5B, ETAA1, AXDND1, SLC25A19, PIGW, CWC27, TMEM214, POLR2B, CENPF, BRIX1, RPN2, HYI, OXLD1, LRRCC1, PDE1B, CCNA2, STYX, PPP3CA, FBXO46, DCUN1D1,
ZNF616, SLC16A13, KDM5B, SLC22A4, ZNF830, LSM5, EPC2, ZNF436-AS1, SPAG5, TCHP, COX7A1, MAP3K10, DPH2, NPY1R, HMGA1, IQCH, LTBP1, MAP3K13, FZD3, CRCP, KATNBL1, NAXE, ZFP28, LMTK2, CDC7,
GON4L, INTS8, YTHDC2, ARIH1, ZNF230, DNAJC15, LMF2, PLEKHM3, PRH1-PRR4, NDUFB1, TESK2, UGDH, UBASH3B, L2HGDH, H2AC8, JOSD2, LOC730102, GRPEL1, H1-10-AS1, PPCS, HELZ2, SLC2A5, ABCA15P, PLIN3, ZNF566,
ZNF213, ZBTB48, EHMT1, IMMP1L, RBBP8, JMJD4, ELAC2, DOCK11, TXNDC5, CD109, POLRMT, RAB36, TUBA1C, PAWR, COMMD5, PLEKHA8P1, RAB6A, LAPTM4B, BMPR1B, PPCDC, HRH1, HIF1A, XPOT, ZNF484, GPR161,
MIR1282, NEMP1, ARHGAP19, ASB3, SFXN1, ACSL4, PCDH7, CCDC22, SPIDR, RRP12, INPP4B, CTSC, SLC9A8, DPM1, CENPO, GHDC, INKA1, GATAD2A, AK3, ZNF274, PREX2, POGLUT2, NINL, ACY1, CCDC124,
ABCB7, DYNC2LI1, ERLIN1, SLC71A1, COX8A, PRRG1, VPS33A, ZC3H18, SLC49A4, LDLRAD3, GPBP1L1, CENPS, MMP11, GTF2IRD1, PORCN, TIMM17A, GMIP, TIPE1, BRIP1, TOM1L2, SLC17A5, CFL1P1, DNAJB9, ZNF141, MIR3928,
SF3A1, SARAF, MRPS14, LINC00115, SLC25A20, ZC3H8, SIRAL2, DPY30, UBAP2, PDK1, MYCBP, C3orf38, NUDT1, SNRPC, UQCR10, TMED1, SLC26A11, MIR623, PAN3-AS1, BRMS1L, ZC3HC1, EPM2A, PLK3, CSTPP1, PJA2,
ZNF75A, ZNF562, ATP9A, RSPH4A, SFR1, LOC100287944, FAM149A, CAPN5, LOC729506, MYLK-AS1, DPP3, EIF2B1, NSUN2, IFNLR1, BOD1L1, NLGN1, ERI2, ATF5, COX15, GOLT1B, SAMD5, VAMP7, NCAPD2, ZNF668, DDX59,
NPAS2, PSMD10, LOC148413, TSLIG3A, SSR2, LRWD1, SLC25A23, MYL6B, KLHDC10, ITFG2, MPHOSPH10, SCMH1, TRIM45, CARD8, CHRNA5, TSC22D1, CHAC2, SNX14, KLHL5, QPCTL, TXLNG, ARID3B, HCG25, RAD54B, PRMT9,
STX6, CENPH, STPG2, WDFY3-AS2, ZNF235, PUS3, BMAL1, RPAP1, AGPAT4, LRRN4CL, GTSE1, CCNF, MRRF, SNORD21, FRAS1, DDX27, CIT, DDIT4L, HSPB9, SUPT7L, SCYL1, FBXL19-AS1, STIL, SNORD46, GPRC5C,
SAC3D1, SNHG9, LOC652276, SHC2, TMEM258, NSMAF, CDADC1, ARMCX1, ELP6, RAD51AP2, NOL8, LAMTOR2, MED16, PTRHD1, PSRC1, STAT1, F11R, RACGAP1, SLC9A9, GPATCH3, CYC1, PARL, BLTP2, PRKAB1, DBF4B,
BCKDHA, ZNF142, UBE2K, PUS10, ZNF559-ZNF177, VMAC, HSD3B7, DPYSL3, MAPDA, TSPYL5, PDXDC1, WDR19, OSBP2, MIR4651, TEX22, SDHAF1, GPS1, ARMH4, TTC28, MIB2, PLD3, ZDHHC8, SUGT1P3, UFM1, MRM2,
DGCR6L, GMPS, GNG12, POLR2F, PHOSPHO2-KLHL23, NAA80, GMPPB, CFAP206, ANKRD26, PRPF38A, DCDC1, GLRB, MCRIP1, DAD1, UCK2, CWC22, HAAO, DCAF13, ADH5, ZNF572, CYB5B, SGF29, GALNT18, ZFP69B, UQCR11,
TRIM33, KCNK6, MIR200C, GTF3C6, SHTN1, KRT10-AS1, DYNC2I2, C17orf75, SLC52A2, NABP1, LMNA, MTUS1, EPG5, FERMT2, SUMO1, TRABD, NDUFA6, DHFR, HECTD4, SLC35F5, MYBL1, ZNF589, METTL8, GPR20, RUNX1,
SGTB, EPHA3, TYK2, ARMC10, MVK, SETDB1, DCBLD2, PRNP, TRAPPC2, SLC60A2, KIAA0930, AASDHPPT, EML5, GMEB1, BIRC3, CLCC1, PCGF6, UTP20, LOC647323, GEMIN6, ZNF420, GYPC, RNF123, TP53BP2, CDPF1,
KLHL26, NAP1L2, ITGB1BP1, CCDC28A, PTCD3, ALG12, CLPTM1L, EDEM1, ASH2L, SUMF1, SNORD101, CCT6B, SPSB3, CYB561A3, CYFIP1, LIG1, NIT2, ALG2, FKBP1B, FAN1, TSR2, RMDN3, ZDHHC20, TFB1M, ST3GAL2,
CTDSPL2, TRMT6, ASAH2B, ERCC6, ME1, CENATAC, TMEM273, BAZ2B, CCNB2, RHPN1, ALPK1, TBL2, LSM10, SEPTIN8, TMEM67, PALB2, XPO6, POC1A, MTRFR, MIR20A, MRPL55, GIN1, GALE, NDUFV3, NUCKS1,
NUDT18, WDR26, H2BC15, ZNF425, ACYP2, SGCD, TMEM38B, NDUFB5, KCNJ18, GLB1, VAMP3, FBXW7, TRIM24, ANKRD28, MAPK3, TSC22D3, ALG8, SNORD49A, GSTT1, TXN, ATP7B, GPR107, PDF, UBE3C, EPHA6,
PFKL, LMNB2, STX11, CATSPERG, GPR137, FN3KRP, FAT1, IRAK4, STRADB, SHC3, MFGE8, NHS, MED13, NHERF1, AIFM2, CC2D1A, LOC100507462, ANKH, LARP1B, SCAP, BOLA3-DT, ALG6, TM7SF2, TOMM5, GALNS,
NUP153, MNMIP1, PCBD2, TSACC, CACFD1, NUDT8, TTC22, UQCRC2, RBM8A, ZNF431, CCDC163, CPPED1, ABHD5, KIFAP3, RRAGD, KLHDC1, PDCD2, ING2, CDC42BPA, INPP5J, GLMN, PIGZ, BRD1, C4orf33, LIMD1,
ANO5, NTHL1, GARS1, TATDN1, RNF138, SNORD49B, SNORD32A, KIF16B, SDSL, SESN3, PKIB, STAG3L4, CMAS, SCLT1, YIPF6, ZNF641, HGSNAT, SELPLG, RHOT2, PKD2L2, ANAPC4, B3GAT3, PLS1, SPTLC1, AMACR,
LIN9, TSPAN5, AK8, IP6K2, NUDT15, DHDDS, TRIP6, BLTP3A, CMC1, ZNF674, INTS4, GPALPP1, TOR2A, SPAG5-AS1, ERGIC2, SLC25A51, FUCA2, SLC38A6, HEATR1, ADAM33, LOC100270804, NOC4L, MFSD6, CERS5, RIN1,
CTBP1, RNU6ATAC, GLI4, ETV3, DYNLT2B, LINC00235, TMX4, STEEP1, NMD3, ZBTB34, SYNJ2BP-COX16, ZNF573, LRIF1, ZFAND3, STK33, BRCA2, RSL1D1, CARD8-AS1, PEX39, HPF1, ZNF501, LINC00324, DDX23, ASPSCR1, RFNG,
ECM1, ZNF148, MIR152, PITPNC1, GXYLT1, RTL5, COL12A1, SLC35E4, FSAF1, FN3K, COQ10B, KMT2C, CPSF3, ZNF223, ABTB2, EIF2S3, MAST2, MIR4741, FRG1BP, TOX, AP4S1, PIGN, PTPN13, PRDM8, MIR4426,
TOX4, VCF2, MACROH2A2, FLOT2, FABP3, EMC1, ZNHIT6, GPR176, SLC30A1, C1QTNF2, PATJ, PHF10, CAPN1, ZNF579, RCC1L, FAM76A, LRRC46, NNT, POM121, TM2D3, MIR320A, PHOSPHO1, LRRK2, ESR2, ZNF180,
MYBBP1A, TXLNB, NICN1, VDAC1, SERINC1, RAB5A, GGPS1, SEC14L5, HSD17B14, PLA2G12A, RBL1, ADIPOR2, LOC100287015, ZSWIM1, EPB41L5, ZNF7, MARCHF7, PARP2, ZHX1-C8orf76, TPGS2, SNORD77, PEX11G, SUPV3L1, KCNC4, ERCC8,
ZNF260, PFAS, RNF166, COA1, GNPTG, CDC73, CBY1, PRKRA, IGBP1, SLIRP, ZNF844, TMEM106B, STARD5, GCC2, DYNC1LI1, P2RX4, ATP5MJ, ECE2, MIR92A1, UBXN10, EXOC1, TOMM20L, CUTC, MMAB, STK11IP,
TRIM44, FIBIN, KCMF1, PHF13, VCPIP1, ZNF770, HEXA-AS1, TEX9, ADCK1, OSCP1, GRIPAP1, TGS1, C8orf44-SGK3, SMIM26, S1PR1, RABGAP1L, METTL22, ZSCAN23, IFT22, DSCC1, ACOT7, PDLIM1, CEP41, PSMD3, TCEAL4,
GPAT3, TACO1, LYSMD3, ZNF816-ZNF321P, PPP3CA-DT, SLC35D4, MGMT, LOC100379224, KPNA6, SIDT2, SNRPE, NPAS3, RAVER2, HLA-L, SPACA9, TBC1D31, CASTOR1, GLO1, MERTK, UACA, EFCAB11, CPA6, AMIGO1, FEN1, CRELD2,
AUNIP, AGL, KCNJ8, NME1, GOPC, RAD51D, SRPX2, GAS2L3, USP40, HNRNPUL2-BSCL2, VPS4A, MPHOSPH6, SNORA37, MTREX, MIR564, MYPOP, SNORA71D, CHFR, DERA, PDCD4, FOXK2, C8orf44, HIP1, ZNF282, ACTA2,
PPM1M, CHUK, VPS50, RRAGC, ZNF816, COMTD1, DNAJA2, MRI1, MTF1, STAU2, BCL7A, ARRDC1-AS1, DCTN5, ERP29, SNX1, FAHD2A, C1QTNF3, CDKN2AIP, SEC11A, GLYCTK, GTF3C2, SLC35A4, TMEM68, NMNAT1, ERLEC1,
NUDT3, FGF1, SMG7, VRK3, TRIM56, ETV1, TLCD5, ZNF10, CANX, ESRRA, E2F2, ZNF281, RSPO3, TEFM, PPP2R5E, ASB8, IFT52, VAC14, UBE2C, ZNF880, EXD2, CAPG, RANBP2, CWC25, INMT-MINDY4,
MAGI1, HACD2, ZNF70, ZNF624, NKRF, VPS37C, GET4, ZNF480, CETN2, RBM43, PATL1, C9orf40, BRAP, SLC10A3, GOLGB1, DTD2, CCDC38, POLM, PGS1, SCAI, POLD2, ROGDI, HDAC2, GOLGA1, ZNF791,
ZNF284, INTS9, AMZ2P1, PSMC4, COPS2, ZNF835, CXCL2, ZNF416, TRAPPC5, EXOC3, PMS2P3, HCST, ZNF544, AHI1-DT, TMEM127, DHX33, GPX7, RAP1GDS1, MIR2110, ENOX1, MZT2B, SYNGR2, ZNF614, ZFP3, DYRK3,
CCNJ, CA5B, NAGPA, TIMM8A, LINC00612, ENPP4, UTP14A, FAP, UCHL3, SON, PPP1R3E, ZNF749, AP3M1, LOC728024, ATAD3B, AQR, TSC2, INMT, AGA, LNX2, ESS2, MTIF2, COPG2, EHD4, PLEKHF1,
FAM47E-STBD1, WASF3, DUSP12, FASTKD1, URGCP, EBF1, EEF1G, DDX51, PWP2, MOCOS, LINC03042, ATG4A, CILP, SYNE2, ZDHHC2, MIR3136, MIR1204, VPS26A, SUPT20H, MRPL12, WDSUB1, DCAF15, GAREM1, CRTC3, CD82,
SLC25A5, RAB11A, HAUS6, NOP56, VTRNA1-1, SELENOT, RPPH1, ACTR1A, NUP88, CIAO3, SLC25A42, SHFL, KIAA1549, KCNIP1, PIGA, MSANTD2, INPP5B, VRK2, LRRC75B, STT3B, TANGO2, ZNF43, PAICS, PPAT, CENPP,
ZNF486, SELENOK, ANXA2R, NELFB, DHRS4, TRAPPC8, ZNF846, C3orf80, USP18, MMAA, PGBD4

Gene list: H3K9ac_Colon Smooth Muscle
